# Moderately differentiated squamous cell carcinoma

Organism: Homo sapiens
Source: DisGeNET, all sources
Class: Neoplastic Process

Score below 0.1, mostly text-mined (7):
- BSG (basigin (Ok blood group))
- CTNNB1 (catenin beta 1)
- ODC1 (ornithine decarboxylase 1)
- PTGS2 (prostaglandin-endoperoxide synthase 2)
- SMARCB1 (SWI/SNF related BAF chromatin remodeling complex subunit B1)
- TP53 (tumor protein p53)
- VEGFA (vascular endothelial growth factor A)

UMLS: C0748968
